Gene set: hsa-miR-3195
Species: Homo sapiens
Database: Enrichr library TargetScan microRNA 2017
Set type: predicted targets of a microRNA
Resource: http://www.targetscan.org/

Genes (298):
ACTL7A, ADAP1, ADGRD1, ADRB1, AGAP3, AK1, ANAPC2, ANKS1A, AQP2, ARC, ARHGAP39, ASAP1, ASCL2, ASPNAT, ATP11AUN, ATP6V0C, AVP, AZU1, BBC3, BCL11B, BDH1, BNIPL, BRF1, C10orf55, C1orf159,
C20orf203, C2CD4C, C8orf82, CALML3, CAMK2N2, CASP6, CASZ1, CBX2, CC2D1B, CCDC120, CCDC124, CCM2L, CCNL2, CD2BP2, CD6, CDC42EP4, CDK9, CELF2, CHMP6, CHST10, CITED4, CKLF-CMTM1, CLN8, CLTCL1, CMTM1,
CNKSR2, COG2, COL12A1, COL4A2, CSNK1G2, CYBC1, CYS1, CYTH3, DDA1, DDC, DDX31, DELE1, DGKD, DIDO1, DLG2, DLGAP2, DNAJC5, DNM2, DOT1L, DPP6, DPY19L4, ECSIT, EEF1A2, EEIG1, EFHD2,
EFR3A, EHBP1L1, ENGASE, ERCC3, EXTL1, FAAP20, FAM20C, FAM43A, FASN, FBXL8, FGFR1, FOXK1, G6PC1, GAMT, GAS6, GDNF, GEMIN8, GET4, GFUS, GID8, GNA12, GNAO1, GNG7, GOT2, GP1BB,
GPAT4, GPI, GPR153, GREB1, GRIK5, GRK2, GRPEL1, HIPK2, HK1, HMX1, HOXB13, HOXB6, HOXC9, HOXD9, HSPA12B, ICA1L, IFITM10, IGF1R, IGF2, IKBKB, INO80E, IQSEC1, IRX4, ITSN1, KCNN3,
KCTD5, KDM6B, KIAA0232, KIAA0513, KLF17, KLHL21, KMT2A, KY, LARGE2, LENG8, LHFPL3, LINC01465, LINC02897, LINC03042, LMNTD1, LMO1, LMTK2, LRAT, LRP2BP, LRPAP1, LRRC14, LRTM2, LTBP2, LYNX1, MACROH2A2,
MAGI2, MAGIX, MAN2A2, MAP3K14, MAP6, MAPK3, MAPKBP1, MAPRE3, MBD3, MCCD1, MDGA1, MELTF, MKNK2, MMP17, MMP25, MNX1, MTG2, MTHFR, MVB12B, MYH10, NADK, NADSYN1, NAT16, NAXD, NEUROD2,
NFIX, NKAIN1, NKX3-2, NPAS1, NPB, NRTN, NSMF, NTN1, OLIG2, OSBP, OTP, OTUD7A, P4HTM, PALM, PAX2, PDXK, PECAM1, PERP, PEX10, PFKFB4, PHAX, PHLDA2, PHLDB3, PIM3, PITPNB,
PITX1, PKNOX1, PLEKHM1, PLIN4, POFUT2, POU3F1, PPARA, PPARD, PPFIA1, PRAM1, PRDM12, PRELP, PRIMA1, PRKRIP1, PRR18, PRR7, PTCH2, PTGER1, PTPN1, QSER1, RAB40C, RBM14, RBM33, RFX1, RFX2,
RHBDD1, RIN3, RMND1, RNASEK, RNF216, RPS23, RTL8B, RXRA, SEPTIN1, SEPTIN9, SF3B3, SH3GL1, SH3RF3, SHF, SLC11A1, SLC12A5, SLC26A1, SLC35B4, SLC35E2A, SLC48A1, SNAI3, SNX9, SOX1, SOX11, SOX18,
SOX4, SPEF1, SPHK2, ST3GAL1, ST3GAL2, STMN3, STMN4, TACSTD2, TAPBP, TBL2, TBX1, TECPR2, TEF, THAP3, TIGAR, TIMM44, TINAGL1, TIPE1, TLX3, TMEM107, TMEM134, TMEM250, TNNI1, TOLLIP, TPPP,
TSSK6, TTLL12, TWIST2, UCK1, UNC5C, UPF1, USP2, USP20, VDR, VGF, VPS37B, VWA1, WDCP, WIZ, WWOX, ZBTB7B, ZMYND8, ZNF273, ZNF275, ZNF629, ZNF707, ZNF747, ZZEF1
